15-hydroxyicosatetraenoate dehydrogenase activity
Bos taurus, Gene Ontology annotations

Catalysis of the reaction: NAD(P)+ + (15S)-15-hydroxy-5,8,11-cis-13-trans-icosatetraenoate = NAD(P)H + H+ + 15-oxo-5,8,11-cis-13-trans-icosatetraenoate.

Identifier: GO:0047034
Parent terms: is a oxidoreductase activity, acting on the CH-OH group of donors, NAD or NADP as acceptor
Aspect: molecular function
Evidence codes: IEA electronic annotation

Genes annotated directly (1):
- HPGD (15-hydroxyprostaglandin dehydrogenase): enables, IEA
